Set: regulation of gap junction assembly
Species: Homo sapiens
Database: Harmonizome dataset GO Biological Process Annotations 2025
Description: Any process that modulates the frequency, rate or extent of gap junction assembly. (Gene Ontology, GO_1903596)
Link: http://amigo.geneontology.org/amigo/term/GO:1903596
Set type: biological process
Association: gene-biological process associations from curated gene annotations
Measurement: association by literature curation

Genes (9):
CNTNAP2 IRX3 IL1B ACE2 APLNR AGXT ACE TBX5 CAV1
